Organism: Homo sapiens
Source: DIANA-TarBase v9

Targets supported by HITS-CLIP (7):
- FN1 (fibronectin 1)
- GTF3C1 (general transcription factor IIIC subunit 1)
- HERPUD1 (homocysteine inducible ER protein with ubiquitin like domain 1)
- NSUN5 (NOP2/Sun RNA methyltransferase 5)
- PAFAH1B1 (platelet activating factor acetylhydrolase 1b regulatory subunit 1)
- PDIA4 (protein disulfide isomerase family A member 4)
- RMND5A (required for meiotic nuclear division 5 homolog A)

microRNA: hsa-miR-3664-3p
